Organism: Xenopus tropicalis
Source: Gene Ontology annotations
Aspect: molecular function
Evidence codes: IBA biological aspect of ancestor; IEA electronic annotation; ISS sequence or structural similarity

Genes annotated directly (6):
- pikfyve (phosphoinositide kinase, FYVE finger containing): enables, IEA
- pip5k1a: enables, IEA
- pip5kl1 (phosphatidylinositol-4-phosphate 5-kinase-like 1): enables, IBA
- pip5k1c: enables, IEA; IBA
- pip5k1b: enables, IBA
- pip4k2c (phosphatidylinositol-5-phosphate 4-kinase, type II, gamma): enables, ISS

GO term: 1-phosphatidylinositol-4-phosphate 5-kinase activity
Catalysis of the reaction: a 1-phosphatidyl-1D-myo-inositol 4-phosphate + ATP = a 1-phosphatidyl-1D-myo-inositol 4,5-bisphosphate + ADP + H+.
Identifier: GO:0016308
Synonyms: PIP5K
Parent terms: is a phosphatidylinositol kinase activity
